Gene set: hsa-miR-3617
Species: Homo sapiens
Database: Harmonizome dataset TargetScan Predicted Conserved microRNA Targets
Link: http://www.targetscan.org/cgi-bin/targetscan/vert_70/targetscan.cgi?mirg=hsa-miR-3617
Set type: microRNA
Association: target gene-microRNA associations predicted using conserved miRNA seed sequences
Measurement: association by computational motif search

Genes (533):
ZC3H18, DUSP3, FAM220A, HSPA8, TRPS1, LHX6, LRRC8C, CYB5R4, EIF4A2, LMBR1, PTPRG, NEMP1, GEM, MID1IP1, NAP1L1, CCDC6, KCNJ2, ZNF706, TRUB1, FNIP1, MAPK8IP3, LRRC57, LRATD2, SECISBP2L, RNF145,
LIN28B, IFFO2, ANXA4, ERLIN2, EIF4G2, ATP6AP2, POLR3D, RIMS1, USP44, IRX5, KIAA1143, GBF1, HOXB2, FAM170B, RGS19, RPIA, DDX5, DARS1, ENPP5, NIPAL3, RPS6KA4, TMEFF1, PKIA, MSANTD3-TMEFF1, ABHD13,
MAP1B, PCSK2, PPP6C, ZNF804A, CCDC71L, ILF3, BNC1, ZNRF3, PRTG, LRRC8B, CSNK1G1, MARCKSL1, KIF5A, AFTPH, LHX1, ZNF32, NEFH, FGF13, MRTFB, TOX, EPHA3, SH2D5, RAPGEF6, DIPK1A, ZBTB41,
LXN, FBXL17, ANKRD13C, KIT, CNTNAP2, SLC39A11, NRIP1, DNAJC27, ZNF275, UBE2V2, SRP72, FZD8, MAP4, NETO1, UHMK1, KANSL1, HYCC1, TSHZ2, CXCL2, PANX1, MCOLN3, CXCL1, ELAVL2, STAG2, ENPEP,
SMURF1, ZC3H12D, PKP4, EMX2, GPATCH2L, FAM193A, SCN2B, WDR5, FAT1, SERP2, UNC13C, GARIN6, PUS10, STC1, RAP1B, OSBPL3, HSF5, RAPGEF2, USP33, BMP6, TFF3, LYPLAL1, TGFBR3, MYT1L, SYN2,
OLFM3, KIF13B, SMARCA2, OTUD6B, SPOCK2, MGAT4A, KLHL28, GSK3A, APLN, NCOR1, MAPK10, WAPL, NR2C2, TMEM184C, COQ9, ST8SIA1, FLVCR1, EPS15, GNG12, SIX1, BNC2, MAGI3, RCOR3, SP3, NCBP1,
TMEM263, GABRB2, EIF4E3, HCN1, KATNBL1, ADRB3, TMEM135, CNDP1, PPP3CB, SIAH2, UBE2Z, CISD1, GRHL1, CDK14, TNPO3, IGFBP4, OMG, KLHL18, TP53INP2, MTCH2, SMIM13, SMARCAD1, EFCAB14, HOOK3, CXCL3,
CBX1, NFKBIZ, ZFHX3, GABPA, KMT5A, ADAMTS5, MAN1A1, TMEM43, ZKSCAN2, FAXC, YWHAZ, INPPL1, FBXO31, PIM1, DCAF12, JMY, CXCR5, ETF1, DMTF1, NPTX1, PAM, NRG2, PIK3AP1, TFEC, CDK6,
ICE1, HECA, CHD7, LRRTM1, GRSF1, SOS2, SH3BP5, SREK1, MACROH2A1, CLIC4, SMIM15, ZFAND5, KLLN, GLCCI1, JCAD, HNRNPUL2, EPHB1, BRD10, AEBP2, SKA2, LOXL4, DCAF7, GABRA1, RFX7, EYA4,
PARD3, PATJ, IRS2, RANBP9, TBL1XR1, ADAM11, STIM1, CSNK1G3, CELF2, PHF14, SLC41A1, TRMT10A, STEAP4, PABPN1L, TOB1, SNX2, C5orf22, SLC30A7, PGAP1, ARHGAP23, MED13, NAALADL2, TEAD1, GPBP1, KAT6B,
GNA13, PTAR1, KMO, CHODL, TRPC3, CDCA4, PPFIBP1, MBOAT2, PHF21B, SNX13, NRCAM, LCOR, SLC7A14, KIF1A, HP1BP3, NFIB, NUS1, VEZF1, FAM110B, EIF4B, EFNB1, BPHL, CPNE8, ZSCAN29, APC,
SYNCRIP, USP9X, GLYR1, WDR72, LRP6, BTRC, PRR14L, GATA4, ZNF146, KPNA6, RDH10, ZIC3, PDCD4, MICU3, FGD6, MBNL2, MTMR3, ASCL1, MAP4K3, CSNK2A1, UBE2D3, HIGD1A, MMD, BHLHE41, FGFR1,
CCDC25, TIPRL, UBE2L3, SELENOS, SLAIN2, HDLBP, NPAS3, SLC5A1, ZNF395, MIS12, RPE, HNRNPR, OTUD4, SCN4A, ZRANB2, ITGB8, HSPA5, SS18L1, TLE4, EIF5, CSPP1, CTBP1, SOCS7, ARHGEF37, MYH10,
GOLT1B, DYNLT1, HYCC2, RNF141, AASDHPPT, LRRC8A, GOSR1, SLC30A4, COLQ, UNK, CDK5R1, USP37, HNRNPD, ROBO1, ZFYVE1, POGZ, SH3BGRL3, DDX3X, NREP, SAR1B, EFNA5, NUP58, FNDC3A, OTX2, CALM1,
HOXB6, SGTB, CXCL6, MSRB3, CHD9, GRIP1, PTP4A1, ZSWIM6, MIER1, EEA1, MID2, SATB1, IPO7, FNDC4, FBRSL1, PTBP2, SEMA3A, SYT6, MAGI1, ZFTA, PCDH17, TCF12, SSR1, NF1, PTPDC1,
MCL1, BCL2L11, MBNL3, CDH13, CGGBP1, PIP5K1C, RBMS1, MON2, MXI1, AOPEP, REEP1, BPTF, COPS2, FAM53C, CREBL2, SPTBN1, MTMR6, FAM135B, PPP1CB, SYNC, NR4A3, ZEB1, POU4F2, CCNJL, UBN2,
RAB14, ZNF532, GOLGA1, TSPAN12, U2SURP, TFAP2A, MARCHF5, VPS53, SOX11, HPSE, SV2A, NMT2, KPNA1, HDAC9, KCNT2, PLCL1, SNRK, ABI2, PURB, TFDP2, TLL1, ACVR2B, CNBP, DAAM2, RSKR,
MEIS1, TRIM33, NAPEPLD, CELSR1, WASF3, SLC22A23, SREK1IP1, RBMS3, VTI1A, ENAH, MAP4K4, E2F3, VASH2, SBNO1, MARCHF3, MAPK4, DUSP9, DYRK2, MAF, FOXP1, MCTP2, MTX3, LARP1, GPR26, GPR65,
SLC27A4, COL4A3, NUFIP2, EBF1, TRDN, SYAP1, CSRNP3, LPCAT2, TIMP3, SOX6, NFAT5, NFYA, BCL2L2, DNAJC6, RPS6KB1, GXYLT1, ELAPOR2, DCLK1, WDR82, ELL2, SUSD5, RGS7BP, DYRK1A, DSG3, RIMKLA,
PAFAH1B2, STRN, SAMD12, SRCIN1, SLC24A2, DCUN1D5, BCL11B, SHANK2, CHIC1, FEM1C, RHBDD1, RAB5B, TGFBR1, EPM2AIP1, KCNA1, ITCH, ZDHHC15, PRKACB, MAP3K2, GJC1, CLYBL, FGD4, SENP5, INO80D, CREBZF,
RBM33, TACC1, SRL, KCNK10, ANK2, XIAP, ZBTB7B, AMOT, PAQR8, ZNF585B, RAB8B, LRATD1, AGPAT5, CUX1, ANKRD40, MED1, HNRNPA3, GRK3, SP1, APBB2, SELENON, STX17, LZTS3, FBXO28, TRIM13,
HEG1, SLC8A2, IL6ST, KIF3B, RUNX1T1, CHL1, ACVR1C, AKT3
